# OV90 OVARY TenPx32

Organism: Homo sapiens
Source: Enrichr library CCLE Proteomics 2020
Set type: proteins with high abundance in a cell line or tissue by mass spectrometry
Resource: https://portals.broadinstitute.org/ccle

Genes (606):
A1CF ABCB8 ABCC2 ABHD16A ABR ACAN ACBD5 ACE2 ACOT2 ACTN4 ADAM8 ADAM9 ADAMTS15 ADAMTS3 ADCY6 ADD3 ADGRG6 ADGRV1 ADH1C AGPAT2 AGR2 AGR3 AIFM2 AK6 AKAP1
AKR1B10 AKR1B15 AKR1C1 AKR1C2 AKR1C3 ALDH2 ALG14 ALG5 AMBP AMMECR1L ANKEF1 ANO8 ANTXR2 ANXA10 ANXA3 AP1S3 APOA1 APOC1 ARCN1 ARFRP1 ARHGAP21 ARHGAP6 ARHGEF1 ARL10 ARL13B
ARL5A ARL5B ARRB2 ARSL ATAD3B ATF5 ATP11A ATP12A ATP1A1 ATP1A4 ATP1B1 ATP2C1 ATP6V0D2 ATP7A ATP9A AXIN2 B3GALT6 B3GNT7 B4GALNT3 B4GALT4 BAIAP2L1 BCL2L12 BCL2L14 BCL3 BHMT
BMAL2 BNIP1 BPNT2 BRCA2 BRD10 C17orf75 C19orf47 C1orf116 C1S C2orf72 C6orf136 CACHD1 CAMK2B CAMK2D CCBE1 CCDC47 CCDC69 CCNE1 CCNQ CCPG1 CD44 CD55 CD7 CD96 CDC42EP2
CDC50A CDH1 CDH12 CDH8 CDK5RAP3 CEACAM5 CEACAM6 CEACAM7 CEBPA CEMIP2 CENPE CEP104 CGN CHN2 CHP1 CHRDL2 CHST3 CLCA4 CLCN4 CLDN18 CLIC5 CLK1 CLTB CMBL CMTM3
CMTR2 COG8 COL5A3 COPG2 COQ4 COQ5 CPLANE1 CRKL CTDSP1 CTDSP2 CTH CTSE CTSK CXCL5 CXCL8 CYP2S1 CYSTM1 DBX1 DCBLD1 DCC DDX3X DEPTOR DHRS3 DIAPH3 DICER1
DISP1 DLAT DNAJB6 DNAJC11 DNAJC15 DNAJC3 DNTT DOLPP1 DPAGT1 DUSP14 DUSP4 DVL3 E2F2 EARS2 ECHDC2 EDEM3 EDNRB EEPD1 EID2 EIF5A2 ELL2 ELMO3 EMILIN3 EML4 ENTPD5
EPCAM EPPK1 ERICH5 ERN1 ERO1A ERP44 ETFB F8 FAM135A FAM20B FAM241A FASTK FBLIM1 FER1L6 FEZ1 FGA FGB FGG FKBP11 FKRP FLNB FLRT3 FREM2 FRK FTL
FUCA2 FUNDC1 FUT8 GALC GALNT3 GALNT7 GALNT8 GAREM1 GATA6 GATAD1 GBP2 GBP3 GCC1 GCC2 GCNT3 GDPD1 GLCE GLUD1 GOLGB1 GOLIM4 GOPC GOSR1 GPM6A GPX2 GRAMD1A
GSTA2 GSTA5 GTPBP10 GTPBP2 GTPBP6 GXYLT1 HACD3 HAVCR1 HDAC9 HEATR5A HEG1 HIC2 HLA-DRB5 HMGA2 HNF1A HPSE HS2ST1 HSD17B11 HSD17B2 HSD17B7 HSP90AA4P IDH1 IDH3B IDH3G IFRD1
IGDCC4 IGF2 IGF2BP1 IGLL1 IL18 IMPACT INAVA INPP1 INSIG2 IPPK ISOC2 ITFG1 ITGA2 ITGB7 ITPKA ITPRID2 JCAD JTB KIAA0319L KIAA0513 KIAA2013 KLHDC2 KLHDC7A KLHL21 KLHL22
KNTC1 KRAS L1RE1 L1TD1 LAMA2 LAMA3 LAMC2 LAPTM4B LGALS2 LRCH1 LRG1 LRIG3 LRP12 LRP2 LRRC32 LRRC58 LSR LUM LYSMD3 LYZ LZTR1 MAF MAGEA6 MAN1A1 MAN2B2
MANSC1 MAOB MAP6 MARVELD3 MBNL2 MBTPS1 MBTPS2 MCCC1 MCU MED15 MEST MGAM MGAT3 MGST2 MICU1 MICU2 MLC1 MMP1 MMP15 MOGS MPDU1 MRPL57 MRPS30 MSANTD3 MTCH1
MTHFS MUC13 MUCL3 MXRA8 MYH15 MYH6 MYL4 MYNN MYO19 MYPN MYRF NAALADL2 NAIP NAPA NAPG NECTIN2 NIPA2 NKD2 NOM1 NOMO2 NPC1 NT5DC1 NUB1 NUDT9 OLAH
ONECUT2 OPA3 OSBPL3 OSBPL9 OSTC PAOX PARD6B PARD6G PAX7 PCCA PCCB PCDHGA10 PCDHGB1 PCGF3 PCK1 PCSK6 PCYOX1 PCYT2 PDHX PDIA4 PECAM1 PER2 PGAM5 PGAP4 PHACTR2
PHIP PHYHIPL PI4KA PI4KAP2 PITRM1 PKP2 PLAUR PLEKHA4 PLEKHA8 PLEKHJ1 PLEKHM1 PLEKHM3 PNPLA8 PNPT1 POC1B-GALNT4 POTEI PPM1L PPP4R1 PRADC1 PRDM1 PRDM16 PRKAR2B PRKCI PRKCZ PRKG1
PRMT1 PRSS1 PRSS2 PRSS3 PRSS8 PTCD3 PTGIS PTGR1 PTPRH PTTG1IP PVR PWWP2A QSOX1 QSOX2 QTGAL RAB11B RAB11FIP3 RAB11FIP4 RAB14 RAB18 RAB1A RAB25 RAB35 RAB43 RAB4B
RAB6A RAB6C RAB8B RAD54L RALGAPA2 RASA4 RBM47 RCE1 RDX RETREG1 RETREG3 REV1 REXO4 RILP RINT1 RIOK3 RPL36A RPN1 RPN2 RPUSD1 RPUSD2 RRBP1 RTN2 S100P SACK1E
SARS2 SAV1 SCAMP2 SCARF2 SCFD1 SCNN1G SEC23IP SEL1L SEL1L3 SEMA6D SERPINB9 SERPIND1 SERPING1 SESN2 SFXN5 SH3BGRL2 SH3D19 SH3GL3 SHANK1 SKIL SLC10A7 SLC1A1 SLC1A5 SLC22A23 SLC25A10
SLC25A13 SLC25A31 SLC25A37 SLC25A6 SLC2A2 SLC30A5 SLC30A6 SLC31A1 SLC35B2 SLC3A1 SLC48A1 SLC61A1 SLC67A2 SLC7A8 SLC9A3 SLC9A8 SLC9D1 SMCHD1 SMDT1 SNAP29 SNX4 SNX7 SNX9 SP7 SPAG16
SPINK1 SPINT1 SPRY4 SPRYD7 SPTAN1 SPTBN1 SPTBN4 SRXN1 ST3GAL1 ST3GAL2 ST6GALNAC1 STEAP4 STT3A STX12 STX18 STX8 STXBP4 SUCLA2 SULT1E1 SYNJ2BP SYPL1 SYTL5 TCAIM TCN1 TEX15
TFPI TFR2 TFRC TGFB1 TGOLN2 THNSL1 TIMP1 TJP1 TLN2 TM9SF1 TM9SF2 TM9SF3 TMBIM1 TMED5 TMEM131L TMEM179B TMEM33 TMEM39A TMEM45B TMEM62 TMEM63A TMEM87B TMEM97 TMTC4 TMUB1
TMX2 TNFRSF11B TNFRSF21 TNIK TOGARAM1 TOR4A TRIB3 TRIM13 TRIM15 TRIP11 TRPM4 TSHZ1 TSPAN10 TSPAN13 TSPAN6 TSPAN8 UBAC2 UBR3 UBXN11 UBXN8 UGDH UGT1A1 UGT2A3 UGT2B11 UGT2B7
USP32 USP33 UST VAPA VASP VCL VEPH1 VIRMA VRK2 VSIG10 VTI1A WIPF3 WSB1 XBP1 YEATS4 YIPF3 YIPF4 ZBBX ZBTB25 ZC3HAV1 ZDHHC7 ZFP3 ZFPL1 ZFPM1 ZFYVE9
ZNF28 ZNF286B ZNF467 ZNF667 ZNF74 ZNF813
